Relations of Homo sapiens FABP6 in MSigDB transcription factor motif sets, through Pathway Commons

FABP6 has its expression controlled by NR1H4 [PMID 17963371]; RXRA [PMID 11684682, 12454263, 14572640]; SREBF1.